male meiosis chromosome separation
Canis lupus familiaris, Gene Ontology annotations

The process in which paired chromosomes are physically detached from each other during male meiosis.

Identifier: GO:0051308
Synonyms: chromosome separation during male meiosis; male meiosis chromosome resolution
Parent terms: is a male meiosis chromosome segregation; is a meiotic chromosome separation
Aspect: biological process
Evidence codes: IBA biological aspect of ancestor; IEA electronic annotation

Genes annotated directly (1):
- M1AP (meiosis 1 associated protein): involved in, IBA; IEA
